Relations of Homo sapiens AQP4 in curated interaction databases, through Pathway Commons

AQP4 interacts with AP2M1 (BioGRID/HPRD) [PMID 11742978]; AP3M1 (HPRD) [PMID 11742978]; CREB3 (IntAct/BioGRID) [PMID 25910212]; CSNK2A1 (HPRD) [PMID 11742978]; CSNK2A2 (HPRD) [PMID 11742978]; DAG1 (HPRD) [PMID 11717465]; DMD (HPRD) [PMID 11717465]; GJA8 (IntAct/BioGRID) [PMID 32296183]; HPCAL4 (IntAct/BioGRID) [PMID 32296183]; PRNP (IntAct/BioGRID) [PMID 29791485]; PSMD4 (BioGRID) [PMID 18836575]; SNTA1 (HPRD) [PMID 11717465]; WLS (IntAct) [PMID 28734904, 31286866].
AQP4 is in a complex with ATP1B1 (CORUM) [PMID 22328087]; HEPACAM (CORUM) [PMID 22328087]; KCNJ10 (CORUM) [PMID 22328087]; MLC1 (CORUM) [PMID 22328087]; SNTG1 (CORUM) [PMID 22328087]; TRPV4 (CORUM) [PMID 22328087].